LONRF2 (Homo sapiens): relations recorded in curated interaction databases

LONRF2 interacts with ACE2 (BioGRID) [PMID 36057605]; AJUBA (BioGRID) [PMID 33961781]; ARL15 (IntAct/BioGRID) [PMID 28514442, 33961781]; ATXN7L1 (BioGRID) [PMID 33961781]; C9orf40 (BioGRID) [PMID 33961781]; CASP6 (IntAct) [PMID 32814053]; CCL22 (IntAct/BioGRID) [PMID 28514442, 33961781]; CCT5 (IntAct) [PMID 32814053]; CYCS (IntAct) [PMID 32814053]; DMWD (IntAct) [PMID 32814053]; DPYSL5 (IntAct/BioGRID) [PMID 28514442, 33961781]; FGFR3 (IntAct) [PMID 32814053]; FMR1 (IntAct) [PMID 31413325]; GFAP (IntAct) [PMID 32814053]; GRIN2C (IntAct) [PMID 32814053]; GSN (IntAct) [PMID 32814053]; HS1BP3 (BioGRID) [PMID 33961781]; HSPB8 (IntAct/BioGRID) [PMID 28514442, 33961781]; HTRA2 (IntAct) [PMID 32814053]; HTT (IntAct) [PMID 32814053]; ISCA2 (BioGRID) [PMID 33961781]; JPH3 (IntAct) [PMID 32814053]; KIF23 (BioGRID) [PMID 31586073]; LAMP2 (IntAct) [PMID 32814053]; LONRF1 (IntAct/BioGRID) [PMID 28514442, 33961781].
LONRF2 interacts with OTUD5 (IntAct/BioGRID) [PMID 19615732]; PLA2G10 (IntAct/BioGRID) [PMID 28514442, 33961781]; PRPF40A (IntAct) [PMID 32814053]; RAP2A (BioGRID) [PMID 33961781]; RNF123 (BioGRID) [PMID 29676528]; S100A6 (BioGRID) [PMID 33961781]; SNX24 (IntAct/BioGRID) [PMID 28514442, 33961781]; SPRED1 (IntAct) [PMID 32814053]; TARDBP (IntAct) [PMID 32814053]; TSC1 (IntAct) [PMID 32814053]; XRCC4 (IntAct/BioGRID) [PMID 26186194, 28514442, 33961781]; ZFYVE1 (IntAct/BioGRID) [PMID 28514442, 33961781]; ZNF384 (BioGRID) [PMID 35831314].